# Tyr-D-Ala-Gly-D-Trp-NMeNle-Asp-Phe-NH2

Organism: Homo sapiens
Source: Probes & Drugs

Targets (4):
- CCKAR (cholecystokinin A receptor): biochemical pActivity 7.5; cellular pActivity 6.5
- CCKBR (cholecystokinin B receptor): biochemical pActivity 8.89; cellular pActivity 8.81
- OPRD1 (opioid receptor delta 1): biochemical pActivity 8.72; cellular pActivity 8.46
- OPRM1 (opioid receptor mu 1): biochemical pActivity 7.7; cellular pActivity 7.42
